# hematopoietic stem cell homeostasis

Organism: Xenopus tropicalis
Source: Gene Ontology annotations
Aspect: biological process
Evidence codes: IBA biological aspect of ancestor; IEA electronic annotation

Any biological process involved in the maintenance of the steady-state number of hematopoietic stem cells within a population of cells.

Genes annotated directly (2):
- ubap2l (ubiquitin associated protein 2 like): acts upstream of or within, IEA | involved in, IBA
- ubap2 (ubiquitin associated protein 2): acts upstream of or within, IEA

Identifier: GO:0061484
Parent terms: is a homeostasis of number of cells
